# Rnf20 (ring finger protein 20)

Organism: Mus musculus
Source: TransmiR v3, ChIP-seq

Level 1: binding at a predicted promoter (2):
mmu-mir-101c, mmu-mir-6236
